Gene set: Artery - Aorta Male 30-39
Species: Homo sapiens
Database: Enrichr library GTEx Tissues V8 2023
Set type: genes expressed above or below average in a tissue or tissue sample
Resource: https://gtexportal.org/home/

Up-regulated or higher (100):
- ITGB5 (integrin subunit beta 5)
- WWP2 (WW domain containing E3 ubiquitin protein ligase 2)
- ART4 (ADP-ribosyltransferase 4 (inactive) (Dombrock blood group))
- PID1 (phosphotyrosine interaction domain containing 1)
- CDH13 (cadherin 13)
- OMD (osteomodulin)
- SMOC2 (SPARC related modular calcium binding 2)
- ADRA1B (adrenoceptor alpha 1B)
- NPR1 (natriuretic peptide receptor 1)
- PLS3 (plastin 3)
- HAUS7 (HAUS augmin like complex subunit 7)
- GLIPR1 (GLI pathogenesis related 1)
- SOD3 (superoxide dismutase 3)
- NXPH3 (neurexophilin 3)
- LIMS4 (LIM zinc finger domain containing 4)
- PTGIS (prostaglandin I2 synthase)
- CD151 (CD151 molecule (Raph blood group))
- PCDH7 (protocadherin 7)
- FBLIM1 (filamin binding LIM protein 1)
- ITGA11 (integrin subunit alpha 11)
- ITGA8 (integrin subunit alpha 8)
- GEM (GTP binding protein overexpressed in skeletal muscle)
- MAN2B2 (mannosidase alpha class 2B member 2)
- PRDM6 (PR/SET domain 6)
- IL31RA (interleukin 31 receptor A)
- GABRR1 (gamma-aminobutyric acid type A receptor subunit rho1)
- ITGA9 (integrin subunit alpha 9)
- TPH1 (tryptophan hydroxylase 1)
- CNTN4 (contactin 4)
- ANO1 (anoctamin 1)
- MICAL2 (microtubule associated monooxygenase, calponin and LIM domain containing 2)
- EXT1 (exostosin glycosyltransferase 1)
- THBS2 (thrombospondin 2)
- MMP23B (matrix metallopeptidase 23B)
- PRKG1 (protein kinase cGMP-dependent 1)
- MGP (matrix Gla protein)
- LGR6 (leucine rich repeat containing G protein-coupled receptor 6)
- COL14A1 (collagen type XIV alpha 1 chain)
- FILIP1L (filamin A interacting protein 1 like)
- PXDC1 (PX domain containing 1)
- EOGT (EGF domain specific O-linked N-acetylglucosamine transferase)
- ST6GAL2 (ST6 beta-galactoside alpha-2,6-sialyltransferase 2)
- ADRA2C (adrenoceptor alpha 2C)
- C1QTNF2 (C1q and TNF related 2)
- KCNK15 (potassium two pore domain channel subfamily K member 15)
- SUSD5 (sushi domain containing 5)
- LTBP1 (latent transforming growth factor beta binding protein 1)
- SLC41A2 (solute carrier family 41 member 2)
- FGL2 (fibrinogen like 2)
- MFGE8 (milk fat globule EGF and factor V/VIII domain containing)
- ADAMTSL3 (ADAMTS like 3)
- HMCN1 (hemicentin 1)
- ERG (ETS transcription factor ERG)
- CPXM2 (carboxypeptidase X, M14 family member 2)
- MYH9 (myosin heavy chain 9)
- ASPN (asporin)
- MYH10 (myosin heavy chain 10)
- CRISPLD1 (cysteine rich secretory protein LCCL domain containing 1)
- FOXC2 (forkhead box C2)
- OSR1 (odd-skipped related transcription factor 1)
- SCUBE3 (signal peptide, CUB domain and EGF like domain containing 3)
- PTGIR (prostaglandin I2 receptor)
- FBLN5 (fibulin 5)
- MFAP4 (microfibril associated protein 4)
- IGFBP7 (insulin like growth factor binding protein 7)
- PCDHB11 (protocadherin beta 11)
- FIBIN (fin bud initiation factor homolog)
- PRDM16 (PR/SET domain 16)
- LTBP3 (latent transforming growth factor beta binding protein 3)
- ADRA1D (adrenoceptor alpha 1D)
- SPARCL1 (SPARC like 1)
- GDF7 (growth differentiation factor 7)
- FOXC1 (forkhead box C1)
- TNFRSF11B (TNF receptor superfamily member 11b)
- COL21A1 (collagen type XXI alpha 1 chain)
- AQP1 (aquaporin 1 (Colton blood group))
- NOX4 (NADPH oxidase 4)
- IL13RA2 (interleukin 13 receptor subunit alpha 2)
- ELN (elastin)
- KANK1 (KN motif and ankyrin repeat domains 1)
- ITGA10 (integrin subunit alpha 10)
- MEGF6 (multiple EGF like domains 6)
- TBXA2R (thromboxane A2 receptor)
- VCAN (versican)
- OGN (osteoglycin)
- ZNF385D (zinc finger protein 385D)
- BGN (biglycan)
- HAPLN3 (hyaluronan and proteoglycan link protein 3)
- EFEMP1 (EGF-like fibulin extracellular matrix protein 1)
- TC2N (tandem C2 domains, nuclear)
- KCNK17 (potassium two pore domain channel subfamily K member 17)
- AEBP1 (AE binding protein 1)
- LTBP2 (latent transforming growth factor beta binding protein 2)
- IGFBP2 (insulin like growth factor binding protein 2)
- MRAP2 (melanocortin 2 receptor accessory protein 2)
- PLD5 (phospholipase D family member 5)
- SULF1 (sulfatase 1)
- LOXL1 (lysyl oxidase like 1)
- PKD2 (polycystin 2, transient receptor potential cation channel)
- LDOC1 (LDOC1 regulator of NFKB signaling)
